Gene list: GRANTA-519
Species: Homo sapiens
Database: Harmonizome dataset COSMIC Cell Line Gene Mutation Profiles
Description: disease: lymphoma, B cell (Cell Line Ontology, CLO_0003561)
Set type: cell line
Association: gene-cell line associations by mutation of gene in cell line
Measurement: gene mutation by data aggregation

Genes (242):
ADAMTSL2 PRMT5 PKD1L2 EPHA4 TOB2 CUBN NSD2 XRN1 YTHDC2 SLC6A11 TACC2 PDE4A PIGR CKAP5 SLC8B1 KLF6 KIFC3 TXLNB CANX DHX29 OR2G6 SULF2 SLC2A14 LRRC18 SMG8
H1-2 MUC4 COBL RAPGEF5 AGFG2 CCNK TPCN2 POR RFX7 VWDE GRK7 MPEG1 P3H4 BDP1 EVC2 KAZN EFCAB5 SETMAR FAT1 ELFN1 SLC6A18 RAB3D SIPA1L2 CDH6 SPATA31D4
ANKRD36 TRIP10 GLUD2 ACAN EPB41L4A L1TD1 MOS SYVN1 TRPC4AP UPK2 RPS27 KRT82 SGF29 WDR36 MYRIP PCDH10 PKHD1 ELMOD3 EEF2 CNTNAP1 VPS11 IKBKG SERPINA9 RAI2 GCH1
BAZ2B MUC5AC PDE4DIP R3HDM2 GOLGA8F PHF2 NR1H4 REV3L USP24 MYO1B DIAPH3 SPPL2A PLXNA3 MTA3 WDR11 CSF1 VDAC3 ATRIP NCOA2 FMN1 NLRP2 NID2 CAND2 MPDZ PCDHGA12
CAMK2A ADAMTS5 PRKCD RUBCN IL18R1 SERPINE2 KMT2D ATP5MF SDK1 FAM120B SRP14 TRIM26 ATM KIF21A CEACAM5 SPAG17 ST6GAL2 TMPRSS15 SCAF11 REST USP42 COL4A3 FUBP1 RECQL4 TTC6
ATG13 TUT4 PTGS2 MS4A14 MECR ZNF157 MDM4 RPL26 WDFY4 TNRC6B ANAPC5 DIXDC1 ANKRD36C D2HGDH NEFH PTPRU DOCK5 ADD3 MDC1 SRGAP1 KIF20B LRP1B EMC4 SIGLEC1 CDH7
TEX13A LRRIQ1 COL5A2 ZNF57 PIK3R5 USP38 DNM2 CNTN2 COL4A1 KIAA1671 CEP295 CFAP58 LHCGR KLF4 MUC5B ANXA5 NUTM2G TTLL5 ZNF655 ZC3H7B ALX4 DOK5 DCST2 EXOSC9 KIAA0513
CCDC57 GNPTG COL6A2 OR4A13P HLA-DRB1 ORC3 ARMCX6 ASH2L TENM4 LIMCH1 PIP4K2C AHNAK2 ZNF514 SLC9A4 MACF1 SHKBP1 LANCL2 SLCO2A1 RP1L1 CDH12 SLC25A25 AGXT2 SVIL CD38 SLC25A1
LRRC36 KCTD18 FBXL18 COL22A1 IPO13 CFHR5 HYDIN SPG7 GATA6 FUT3 PPAN ITSN2 PTPN18 UCMA FAT3 ADAMTS18 PHOX2B AFG2A SPATA31D1 KCNQ2 KDM5A URB2 TRIM56 WWC1 ADGRG6
MAFK MEGF8 DNAJC13 ERCC8 TSHZ3 KRTAP5-1 COQ9 SAMSN1 TMEM131 GNL3L PPAN-P2RY11 TTLL9 LAMC1 EMX2 FERD3L ZNRF4 GHR
